Organism: Canis lupus familiaris
Source: Gene Ontology annotations
Aspect: biological process
Evidence codes: IBA biological aspect of ancestor; IEA electronic annotation

Genes annotated directly: involved in, IEA (13):
BATF, CHEK2, MDM4, HIPK2, TFAP4, BCL3, CDKN1A, SESN2, NDRG1, PAXIP1, E2F7, CASP2, SP100

Genes annotated directly: involved in, IBA; IEA (4):
CRADD, FOXM1, RPS6KA6, USP10

GO term: DNA damage response, signal transduction by p53 class mediator
A cascade of processes induced by the cell cycle regulator phosphoprotein p53, or an equivalent protein, in response to the detection of DNA damage.
Identifier: GO:0030330
Parent terms: is a signal transduction in response to DNA damage; is a signal transduction by p53 class mediator
